Relations of Homo sapiens ZNF654 in MSigDB transcription factor motif sets, through Pathway Commons

ZNF654 has its expression controlled by AR; ATP12A; CEBPA; FOXO1; FOXO4; GATA4; HLF; HMGA1; HNF1A; HOXA4; HSF1; JUN; NF1; NKX2-1; NR3C1; PAX4; PGR; POU1F1; POU2F1; RUNX2; SMAD3; STAT5A; TP53; YY1; ZHX2.
ZNF654 has its expression controlled by ZIC1; ZNF384.